Organism: Mus musculus
Source: NCI-Nature Pathway Interaction Database, Enrichment Map gene sets
Note: members projected from human orthologs

Genes (15):
Esr2, Ddx54, Ncoa3, Uba3, Ncoa2, Smarcb1, Zfp709, Nedd8, Ube2m, C3, Ncoa1, Nr0b1, Smarca4, Nr0b2, Smarce1

Pathway: Validated nuclear estrogen receptor beta network
